Hemiplegia
Homo sapiens, Harmonizome dataset DisGeNET Gene-Phenotype Associations

Link: https://www.disgenet.org/browser/0/1/0/C0521662
Set type: phenotype
Association: gene-phenotype associations curated from genetic association studies
Measurement: genetic association by data aggregation from genome-wide association and other genetic association studies

Genes (39):
- ADA2 (adenosine deaminase 2)
- ALB (albumin)
- ARX (aristaless related homeobox)
- ATP1A2 (ATPase Na+/K+ transporting subunit alpha 2)
- ATP1A3 (ATPase Na+/K+ transporting subunit alpha 3)
- C1QA (complement C1q A chain)
- C1R (complement C1r)
- CACNA1A (calcium voltage-gated channel subunit alpha1 A)
- CGA (glycoprotein hormones, alpha polypeptide)
- COL4A1 (collagen type IV alpha 1 chain)
- COL4A2 (collagen type IV alpha 2 chain)
- CTC1 (CST telomere replication complex component 1)
- CTLA4 (cytotoxic T-lymphocyte associated protein 4)
- DOCK8 (dedicator of cytokinesis 8)
- F5 (coagulation factor V)
- FGFR1 (fibroblast growth factor receptor 1)
- GCDH (glutaryl-CoA dehydrogenase)
- GNAQ (G protein subunit alpha q)
- HLA-DPA1 (major histocompatibility complex, class II, DP alpha 1)
- HLA-DPB1 (major histocompatibility complex, class II, DP beta 1)
- HNRNPU (heterogeneous nuclear ribonucleoprotein U)
- IRAK1 (interleukin 1 receptor associated kinase 1)
- KRAS (KRas proto-oncogene, GTPase)
- NOTCH3 (notch receptor 3)
- PAH (phenylalanine hydroxylase)
- POLA1 (DNA polymerase alpha 1, catalytic subunit)
- PRF1 (perforin 1)
- PRSS21 (serine protease 21)
- PRTN3 (proteinase 3)
- PTPN22 (protein tyrosine phosphatase non-receptor type 22)
- SCN1A (sodium voltage-gated channel alpha subunit 1)
- SLC1A3 (solute carrier family 1 member 3)
- SLC2A1 (solute carrier family 2 member 1)
- SPP1 (secreted phosphoprotein 1)
- STAT4 (signal transducer and activator of transcription 4)
- SUOX (sulfite oxidase)
- TBC1D24 (TBC1 domain family member 24)
- TLR4 (toll like receptor 4)
- TNF (tumor necrosis factor)
